autosomal recessive nonsyndromic hearing loss 29
Homo sapiens, GenCC gene-disease validity submissions

Identifier: MONDO:0013537

Genes (1):
- CLDN14 (claudin 14): strong (autosomal recessive, Labcorp Genetics (formerly Invitae)) PMID:246804 PMID:281092; definitive (autosomal recessive, G2P) PMID:11163249 PMID:15880785
